GO term: positive regulation of plasma membrane repair
Species: Gallus gallus
Database: Gene Ontology annotations
Description: Any process that activates or increases the frequency, rate or extent of plasma membrane repair.
Identifier: GO:1905686
Synonyms: up regulation of plasma membrane repair; up-regulation of plasma membrane repair; upregulation of plasma membrane repair
Parent terms: is a positive regulation of cellular component organization; is a regulation of plasma membrane repair
Regulates: positively regulates plasma membrane repair
Aspect: biological process
Evidence codes: ISS sequence or structural similarity

Genes annotated directly (1):
- CASP7 (caspase 7): acts upstream of, ISS
